Set: Lymphoma, T-Cell, Cutaneous
Species: Homo sapiens
Database: Enrichr library DisGeNET
Set type: genes associated with a disease
Resource: https://www.disgenet.org

Genes (259):
OSCP1, DNMT3A, FLT4, ERVW-1, FOS, HDAC3, CDKN1C, BIN1, CARMIL2, CXCL10, AURKA, NXT1, CDR3, MGMT, IL6, ARHGAP24, ABCB1, CXCR4, OPRM1, TRBV20OR9-2, MIR711, KLRK1, TRB, HM13, CRTC1,
NTSR1, FLG, IL7, NFKB1, PTPN11, CKAP4, GNG8, SYCP1, PIK3CG, CSF2, CD22, STAT4, IL15, STK17B, PREX1, RIMS2, VEGFA, ARHGEF7, CDK2, MUL1, TNFRSF8, IL18, SELL, NR4A1, MYB,
KIT, ZNF195, TGFB1, MIR150, CXCL9, IKBKB, ITGAM, SIRT1, HLA-DQB1, THBS4, IL17C, IL13, ERVK-20, PLK1, ISG20, TOX, CASP1, FAS, HDAC7, PTGS2, PYCARD, PGF, CFLAR, RAD23B, CIB1,
TBX21, IL17D, CASP8, BCL11B, NFKBIZ, MIR203A, DNMT1, TSPYL2, SOAT1, IL10, CD28, PTPRC, TP63, CTDSP1, IL4, CCL26, CCR10, RHOA, NRAS, CASP3, CCL27, FTH1, KIR2DS2, CDKN1B, NTS,
CD40LG, PLS3, MIR200C, RPE65, EPHA4, IL21, HDAC9, FGFR3, CD164, HDAC1, STAT6, ATM, CBLL2, TRAF2, NR4A3, CCR4, CTCF, HSP90AA1, ASCC1, CTLA4, PIK3CA, SOCS3, NFKB2, ITGB2, IL22RA1,
IL2RA, IL2, FOXP3, IFNG, AHI1, STAT1, IL31, AKT1, KRAS, UVRAG, RAC1, PTOV1, CXCL8, CCR6, NR0B2, PTEN, BAX, IL32, SIRT2, MCL1, ZEB1, PCM1, RAB40B, JUN, TNFSF10,
MRPL28, IL5, STAT3, ERVK-18, SDC4, DPP4, SELPLG, TP73, CARD11, TRBV16, DDX53, PTPN6, IL31RA, PPP1R2C, MIA2, MIR22, MDM2, BRAF, KLRC4-KLRK1, JAK3, IFNA1, CCR3, STAT2, DLEU1, CBL,
CCL20, FCRL3, CXCR3, HLA-C, PTPRG, JUNB, IL16, PIK3CB, CCL18, PRKN, CD80, MIR205, ITGB7, IRF4, CCR7, HDAC6, IL17B, REG1A, H4C16, CHFR, ATN1, MIR155, SCPEP1, PIK3CD, MUC1,
IL22, IL20, FOXO3, CDKN2A, JAK1, CD226, SUB1, CCND2, NOTCH1, TNF, RARA, JAK2, LTA, MIR122, STAT5B, ANXA5, MBL2, THBS1, CTAGE1, NAV3, MICB, PLCG1, FASLG, TRGV3, TNFRSF1B,
XPR1, TNFAIP3, BCL7A, LINC01194, TP53, MYC, JAG1, TRBC1, IFNA13, HLA-DRB1, CCND1, GTSF1, CCL17, HDAC2, RB1, PRKCQ, LORICRIN, CDKN2B, LGALS1, KIR3DL2, BCL2, ARC, CD40, ARID1A, CNTN2,
STAT5A, IL17A, PIM1, SST, TRG, ASS1, NCOA1, CD5, MIR223
